Organism: Homo sapiens
Source: Enrichr library Rummagene signatures
Set type: gene sets mined from supplementary tables of open-access papers
Resource: https://rummagene.com/

Labelled down (64):
ADAT2, AKAP13, ALDH5A1, AMN1, ANO10, CCDC77, CD52, CRYAB, CSDC2, CYP1A1, D2HGDH, EBF2, EFNA3, ELAC1, ELMOD3, EPS15L1, ERBB2, FAM222A, FAM229B, FEZ1, GABBR1, HAUS5, HIVEP1, IQANK1, ITGBL1,
LAPTM4B, LRP5, LTBP4, LTC4S, LY6E, MORN4, MYSM1, NOD2, NOP53, PALM, PCSK4, PDE4DIP, PDE9A, PDGFRL, PLEKHA7, RRAGD, RTN3, RUSC2, SARAF, SEMA6A, SH2D4A, SLC2A4, SLF1, SORBS1, SPART,
STAT5A, TCAP, TMEM205, TMEM45A, UCHL1, ULK1, UNC5B, UPK3B, URGCP, VPS26C, ZNF202, ZNF32, ZNF618, ZNF771

Gene list: PMC9388621-41598 2022 17111 MOESM5 ESM.xlsx-DOWN Uniqueacute M1-symbol
Study: PMC9388621
